Organism: Canis lupus familiaris
Source: Gene Ontology annotations
Aspect: molecular function
Evidence codes: IEA electronic annotation

Genes annotated directly: enables, IEA (12):
AMDHD1 ASAH1 GDA DPYSL3 DPYS DPYSL4 DPYSL5 CRMP1 AMDHD2 AADAC DPYSL2 CAD

Further genes annotated to more specific terms (99):
- SIRT2 (sirtuin 2)
- ADARB2 (adenosine deaminase RNA specific B2 (inactive))
- PM20D1 (peptidase M20 domain containing 1)
- AGMAT (agmatinase (putative))
- ASRGL1 (asparaginase and isoaspartyl peptidase 1)
- ACER1 (alkaline ceramidase 1)
- FAAH (fatty acid amide hydrolase)
- DPEP2 (dipeptidase 2)
- UPB1 (beta-ureidopropionase 1)
- ASAH2 (N-acylsphingosine amidohydrolase 2)
- MAPDA (N6-Methyl-AMP deaminase)
- ADAD1 (adenosine deaminase domain containing 1)
- PADI4 (peptidyl arginine deiminase 4)
- CDA (cytidine deaminase)
- ADAR (adenosine deaminase RNA specific)
- LOC489748 (dipeptidase 3)
- DCTD (dCMP deaminase)
- GCH1 (GTP cyclohydrolase 1)
- A0A8I3MFT6
- RIDA (reactive intermediate imine deaminase A homolog)
- PADI2 (peptidyl arginine deiminase 2)
- HDAC1 (histone deacetylase 1)
- DDAH1 (dimethylarginine dimethylaminohydrolase 1)
- CAT (catalase)
- PGLYRP1 (peptidoglycan recognition protein 1)
- PADI1 (peptidyl arginine deiminase 1)
- PDF (peptide deformylase, mitochondrial)
- GNPDA2 (glucosamine-6-phosphate deaminase 2)
- A0A8I3MZN5
- ASPG (asparaginase)
- HDAC5 (histone deacetylase 5)
- PARK7 (Parkinsonism associated deglycase)
- ZBP1 (Z-DNA binding protein 1)
- ALLC (allantoicase)
- CTPS1 (CTP synthase 1)
- APOBEC1 (apolipoprotein B mRNA editing enzyme catalytic subunit 1)
- MTHFD1 (methylenetetrahydrofolate dehydrogenase, cyclohydrolase and formyltetrahydrofolate synthetase 1)
- HDAC9 (histone deacetylase 9)
- NDST4 (N-deacetylase and N-sulfotransferase 4)
- SIRT4 (sirtuin 4)
- AICDA (activation induced cytidine deaminase)
- ADAD2 (adenosine deaminase domain containing 2)
- BTD (biotinidase)
- HDAC8 (histone deacetylase 8)
- ASPA (aspartoacylase)
- A0A8I3MLY9
- ABHD14A (abhydrolase domain containing 14A)
- A0A8I3NB76
- SIRT5 (sirtuin 5)
- HDAC6 (histone deacetylase 6)
- DPEP1 (dipeptidase 1)
- ACER3 (alkaline ceramidase 3)
- CDADC1 (cytidine and dCMP deaminase domain containing 1)
- HDAC3 (histone deacetylase 3)
- GNPDA1 (glucosamine-6-phosphate deaminase 1)
- ARG2 (arginase 2)
- MTHFD2L (methylenetetrahydrofolate dehydrogenase (NADP+ dependent) 2 like)
- AFMID (arylformamidase)
- ADAT2 (adenosine deaminase tRNA specific 2)
- NTAQ1 (N-terminal glutamine amidase 1)
- AGA (aspartylglucosaminidase)
- DCLRE1A (DNA cross-link repair 1A)
- VNN1 (vanin 1)
- NDST2 (N-deacetylase and N-sulfotransferase 2)
- NTAN1 (N-terminal asparagine amidase)
- HDAC2 (histone deacetylase 2)
- MBLAC2 (metallo-beta-lactamase domain containing 2)
- A0A8I3SBH2
- ATIC (5-aminoimidazole-4-carboxamide ribonucleotide formyltransferase/IMP cyclohydrolase)
- GLS (glutaminase)
- NADSYN1 (NAD synthetase 1)
- APOBEC3Z1 (apolipoprotein B mRNA editing enzyme, catalytic polypeptide-like 3Z1)
- AMPD1 (adenosine monophosphate deaminase 1)
- HINT2 (histidine triad nucleotide binding protein 2)
- APOBEC2 (apolipoprotein B mRNA editing enzyme catalytic subunit 2)
- ARG1 (arginase 1)
- LOC475367 (fatty acid amide hydrolase)
- NIT2 (nitrilase family member 2)
- HDAC7 (histone deacetylase 7)
- NIT1 (nitrilase 1)
- OPLAH (5-oxoprolinase, ATP-hydrolysing)
- QRSL1 (glutaminyl-tRNA amidotransferase subunit QRSL1)
- TGM2 (transglutaminase 2)
- ADARB1 (adenosine deaminase RNA specific B1)
- HDAC11 (histone deacetylase 11)
- ACER2 (alkaline ceramidase 2)
- AMPD2 (adenosine monophosphate deaminase 2)
- DCLRE1B (DNA cross-link repair 1B)
- NGLY1 (N-glycanase 1)
- HDAC4 (histone deacetylase 4)
- MTHFD2 (methylenetetrahydrofolate dehydrogenase (NADP+ dependent) 2, methenyltetrahydrofolate cyclohydrolase)
- ADAT1 (adenosine deaminase tRNA specific 1)
- GLS2 (glutaminase 2)
- LACC1 (laccase domain multifunctional purine nucleosidase 1)
- AMPD3 (adenosine monophosphate deaminase 3)
- PIGL (phosphatidylinositol glycan anchor biosynthesis class L)
- APOBEC3Z3 (apolipoprotein B mRNA editing enzyme, catalytic polypeptide-like 3Z3)
- ADA (adenosine deaminase)
- PGLYRP2 (peptidoglycan recognition protein 2)

GO term: hydrolase activity, acting on carbon-nitrogen (but not peptide) bonds
Catalysis of the hydrolysis of any carbon-nitrogen bond, C-N, with the exception of peptide bonds.
Identifier: GO:0016810
Parent terms: is a hydrolase activity
Child terms with annotated genes: hydrolase activity, acting on carbon-nitrogen (but not peptide) bonds, in linear amides (54); hydrolase activity, acting on carbon-nitrogen (but not peptide) bonds, in cyclic amides (16); hydrolase activity, acting on carbon-nitrogen (but not peptide) bonds, in linear amidines (8); hydrolase activity, acting on carbon-nitrogen (but not peptide) bonds, in cyclic amidines (30); deaminase activity (26)
